Gene list: Primary somatosensory area, barrel field, layer 6a
Species: Mus musculus (genes given as human orthologs)
Database: Harmonizome dataset Allen Brain Atlas Adult Mouse Brain Tissue Gene Expression Profiles
Set type: tissue
Association: gene-tissue associations by differential expression of gene across tissues
Measurement: gene expression by in situ hybridization

High expression (451):
FAM8A1, INTS7, RAD18, CACNB4, SCN1B, SORCS1, MICAL1, NDFIP2, EFHD2, GPR21, NIBAN1, IL17RA, DCBLD2, ATP2B2, PHYHIPL, MYL4, MCTS1, OR2B11, UPK3B, CDK15, METTL13, ZNHIT2, NETO2, DMC1, CCHCR1,
SNRPN, ZIC4, RTN4, TERB1, PRKAG1, LENG9, ELL2, CUZD1, LRRC56, KCNT2, ABCD2, GPCPD1, SFTPA1, FGR, PTK2, RAP1GDS1, THY1, ADCK1, SLC41A2, USP44, KLHL20, TXNDC15, LRP1, SYT12, BRD7,
CFAP251, BANF1, ARC, WDR5, USP51, MEF2B, SLC30A7, AFAP1L1, PPM1L, PDC, PPIF, ARL8B, ZNF143, MUC20, GABRG2, LNX1, SUSD3, TMEM256, VPS8, CRACR2A, SPIRE1, NANOS2, NME6, SNRNP27, PIP5K1C,
IMMP2L, OCRL, ITGB3, QTMAN, HDAC4, CDPF1, POLH, GK, KCNK2, WNT10A, MED10, GPR82, TIMM8B, ADAMTS8, SNAP25, POLI, JDP2, RNF212, LIMCH1, YPEL3, LASP1, PPWD1, INSIG2, TNPO2, SLITRK5,
TRIM45, SFMBT1, SLC30A4, LAMB3, OR2C1, OMD, IER5, GASK1B, ADD1, DPP8, ATOH8, GAPDH, FBXL3, KCNMB3, HOXB3, CDC14B, SCN8A, SEPTIN7, POLR3C, POLR1H, CYRIB, MSH5, NEK7, GPR20, SLC24A2,
ACTR6, BMAL2, GSC2, ADGRD1, ZNF382, SAMD15, SPATA31F1, MARS2, CASP7, PPP2R1B, MMADHC, GAS2L3, COMMD4, JAGN1, FBXO9, TVP23B, UNC93A, MYO9B, MTMR7, POLR3A, BNIP3, DDX19A, EMC4, YEATS4, STARD3,
TTC9B, CNEP1R1, LOC101928220, ARFGAP3, GAL3ST1, LKAAEAR1, RELL1, AKR1C3, BRSK1, ADRA1A, GPA33, TAF11, SLC6A19, ASB10, BRSK2, CEP15, GAB2, PAX4, AMBRA1, ZNF236, HAGH, MYOF, FGD2, LRRC38, CNTLN,
STRBP, FAM110D, PABPN1L, NPTX1, RITA1, RHOBTB2, TRPV6, SERPINA6, PDGFA, ZNF830, HS3ST2, C7orf25, PAK5, C10orf62, SLC10A7, CAV2, APH1A, TRPC4AP, QRFPR, EXOC4, LPCAT4, KRIT1, NPEPL1, TRIM50, SATB2,
IGFBP4, TMEM178A, PAICS, TMEM160, PDCD10, FGF5, PIK3R5, ACTR1B, LOC100129924, UCP1, STUB1, DSN1, ACSS3, ARHGEF17, LYSMD4, WDR83, HR, TBC1D13, KLF10, LARP1, JAML, GRAP, OLR1, TMEM98, GTPBP3,
SGTB, UNC13A, NYAP2, CCNG1, POLA2, ADAM33, L3MBTL3, WDR45B, CDK5R2, IL11RA, PFKP, GRPR, BRINP3, PLAUR, ANKRD33B, LARP4B, SETD3, KLF14, EXTL1, ZNF777, DUSP29, PDIA5, HSD11B1, FAM3C, GPR35,
PCNX2, HSD17B4, ZW10, LACC1, SIKE1, CLCA4, CDC26, PHF14, NCEH1, CCNT1, NDUFS4, ENTPD5, CADPS2, MICU1, WARS2, SRR, CCNG2, SNF8, GGT6, CREB3L4, SAMD4B, DENND5B, PPT1, KCNK15, PCP4,
TTLL11, MRPL50, MANEA, MCUR1, SPHK2, DTWD1, CCL21, SUGCT, TTC7A, G2E3, EFNA1, ZBTB43, CLCN3, TET3, RAB4B, ARHGAP25, GCA, R3HDM2, GADD45A, PIH1D1, LRRC57, TSPAN5, BNIP1, ODAM, SLC37A1,
HESX1, DDX54, HPSE, ATRIP, SMAP1, PRKCB, WDR91, GMPR2, MYADML2, STEEP1, ZNF281, NEXN, VPS72, VPS54, DIRAS2, TBC1D20, POLR3H, DNASE2B, GMEB1, THAP11, FLT3LG, CYB5R4, GCC1, FANCG, ARL13A,
MERTK, LRRC18, LPCAT3, PAMR1, PDPK1, LMBRD1, CENPH, KCTD14, CAMK1G, PRICKLE1, RAB1A, MCM7, CACNA1S, KRT80, ZP1, TMEM196, SSX2IP, ATAD1, TMEM231, MVD, AKIRIN1, F2RL1, RTF2, MPHOSPH6, DNAJC14,
BFAR, ABCC1, B3GALT2, GPRC5A, UTS2R, CEP55, IFIT2, ZC3H14, PIR, THBS4, ASPSCR1, KIAA1217, HOXA6, TMEM190, DKC1, CAB39, C10orf90, IQGAP3, NXPH2, SARS2, CYB5A, PIP4K2A, CLSTN2, USP10, SLF1,
FYRD1, CDKL5, RNF103, RUNX2, PDE4A, ZAR1, WDR4, RIMS1, AKAP7, FAT1, UCHL5, ADGRF3, B3GNT3, TMEM138, SATB1, PLEK, ZNF169, PHF24, GIPR, CDH26, UFL1, CCDC166, IRX6, FHL5, ZNF395,
ELK3, VPS28, GSTK1, MAP3K5, LY6E, ZNF366, ADSS2, ARHGEF25, CCK, FAM228A, MTPN, LACTB, IKZF3, TMEM42, TMUB2, GARRE1, DAPK2, LRRC45, JADE3, ATG16L1, KATNAL1, TCEANC, TBR1, RASL12, SLC12A9,
GC, LRRC66, BBLN, UBE2Q1, KAT14, SNRPB2, GTF3C4, PRIMPOL, COQ9, RPAP3, SH3GL2, CLSPN, ATG13, EPB42, FARP1, SLC11A1, CTPS2, KIFAP3, SAMD7, EFR3A, PTEN, ILF2, BTBD8, EYA4, HEBP2,
TMEM44

Low expression (613):
SLC26A5, KRCC1, UNG, LHFPL3, MAP3K20, MICALL2, DECR1, TNIP3, AXIN1, STAT3, GPC6, CYP2C9, RCBTB2, MFNG, FABP12, NAA80, CDKAL1, PDGFD, LETMD1, VAV1, SYAP1, RFX3, ZNF558, DPPA4, MLC1,
PPP4C, CDH3, MCPH1, WBP2NL, LHX5, MAPK3, IL13RA1, IL17RC, GJA1, IL27RA, MAP7D3, PPP2R2B, MACROD1, MTNAP1, SPINT2, AQP4, VWA5A, MRPL57, MEP1B, RASIP1, CCDC106, SPARC, JARID2, BET1, ADH7,
FAM89B, ACER3, S1PR2, RHEBL1, ATF3, PHOSPHO2, TMUB1, TRIP4, OSTC, SNORC, SLC17A2, ITGB3BP, DOK7, RANBP6, EPYC, SMIM3, GLRA3, PRDM9, TAS2R40, CFAP161, BIK, DMWD, SMPD2, CMTM8, SLAMF7,
GRK2, ACTL9, CD247, FIGN, PTTG1IP, PLXNB2, REPS1, STEAP3, ZNF658, SLC22A13, BEND3, CHAF1A, PBLD, PRMT2, KPNA7, MBD4, TINAGL1, MMD2, CSNK1G2, ANKRD60, SLC12A3, KCTD4, FFAR4, FRRS1, BICRA,
KCNE3, CCDC47, CTF1, ADHFE1, CDHR2, TCL1A, AKNA, BPIFA3, CACUL1, CTSS, EIF4A3, NDNF, NKIRAS2, SERPINF1, CD320, TMEM80, CREBZF, TMEM106C, PLA2R1, ZNF263, EZR, SPAG1, MMP3, NR5A1, CAPN9,
FAM221A, TMEM184B, KCNQ1, SSC4D, ARHGAP36, FHL1, PPP2R5D, CCDC177, TIMP1, SMU1, ELOVL3, ACSM4, MEIOB, PALB2, C1QL2, RELB, STYXL1, SELL, FTCD, CD200R1, CHPT1, PAK2, KLHL34, ART4, SLC15A3,
SURF4, HIBCH, GPR45, TSPO, TTK, INTS4, NHSL1, BLOC1S4, BEX3, ITIH5, FZD8, JUN, RASA1, PKNOX1, WBP4, CRLF2, ENTPD2, TAF15, UBALD1, FARS2, JUNB, ARL10, ZNG1A, TSN, MOGAT2,
SRPRA, RPL3L, SLC22A12, SMAD6, STAT1, TM9SF4, ATP1A2, ITGAX, CBLN3, MED8, KCND3, GABRP, C20orf141, ZNF24, NDRG2, CD177, CHTF18, ERLIN1, MEGF11, FCGR2A, KCNE4, TMEM61, NPHP3, DPYSL5, DPP6,
TJP3, TRIM56, WDR31, HEPACAM2, HEMGN, CDC42BPG, CYSRT1, HDGF, CLRN3, SLC35B2, SNTB1, HLX, SREBF1, ADGRE5, ASF1A, OR13G1, AMTN, SDC4, VIL1, FBXW10, ARMCX3, KPNA4, ARL6, LRAT, TRPV2,
ZBTB7B, LRIG1, RASSF1, CACNA1C, USP9X, MTSS1, ATP1B2, CRABP2, ARRDC1, EFEMP2, NEURL3, MUM1, CEP41, ADCY7, SCN10A, CD300A, LILRA5, PELO, PLP2, SCARB1, SLC7A6, RAB39A, ACACB, RAB13, PNMA8B,
ITGB5, CHAD, CRISPLD2, MT-ND3, PALM2AKAP2, VIM, SUV39H2, MEFV, SOD3, EPHX1, FRG1, ZIC5, KRT26, BAIAP3, PLAAT3, ANKRD23, CYP4A11, STPG4, GDPD4, MARCHF8, KIAA0040, TDRD1, GNAI2, HDAC11, SOX15,
OGFOD3, MSS51, L3MBTL4, HPSE2, MYLK, GPSM1, RAB3GAP2, BTD, CD200, N4BP2, STX16, CMTM4, NXNL2, DDX17, MASP2, TNFRSF12A, RIT2, UBE3A, MOB3B, LRP2BP, MNMIP1, CBX5, RTL8C, HGH1, PEA15,
MC3R, NDN, SLC29A4, UTF1, SLC16A4, LSM3, ISYNA1, CHD7, TYR, SLC13A3, WDR6, CUL4B, FGFR1, RNASE4, POU4F1, SFPQ, TMBIM1, AAMP, BCLAF3, ODAD4, SLC39A12, OR51S1, CTRC, COL13A1, LYPD1,
ARL6IP1, ALDH9A1, RLBP1, GP1BA, TXNRD2, NRP2, VANGL2, GET1, RNASET2, TCF7L1, EVA1A, KCNN3, FCGRT, ABHD11, VASH2, KRT81, UCK1, PRDM14, CCNB1, CFAP418, ACTR5, PAX9, TFPI, SBNO2, P2RY10,
NUP93, NNAT, LMAN2L, MGP, CHRM5, INKA1, WNT7B, KRT13, CFH, KMT2B, TP63, CACNB2, CAMK2D, CD8B, AMIGO2, GABARAP, RHOC, UNC13C, PLD2, CYB5D1, SNX20, NT5C3A, ASB6, MZT2A, MS4A3,
HMGCLL1, PCBP3, ASPN, MIA2, CAMP, NAB2, NSD2, CFD, SLC6A11, FRS2, SYN3, PGLYRP1, PLA2G12A, HTR2C, MYL9, DPH2, LBX1, BIN1, BCS1L, SNX22, CALB2, ZBTB49, SERPINE2, ECH1, FADS2,
CST3, HLA-DQA1, HDAC6, KYAT1, HAP1, ELMO3, LVRN, KIAA2013, KIAA1328, HLTF, UGT2A3, EZH1, SLC9A8, PDGFRL, CITED1, ZNF276, FCHSD2, RSPH3, RIIAD1, SUN3, UFC1, ENPEP, HADH, ACADM, CYP1B1,
LCTL, RIC8B, LONP2, ARMC2, TSTD2, NUDCD2, ELOF1, CD1D, SCRN2, PUF60, PILRB, EFR3B, MTHFD2, PCDH17, PJVK, SPMAP1, ANO6, EMP1, SKIDA1, AFF4, HYLS1, GPAT3, SLC25A24, TREX1, LPAR6,
FSIP2, TEX36, MOSMO, RAD54B, PRSS41, TMEM176B, LRRC1, CCDC171, SAMHD1, AXL, BLTP2, ADAMTS18, DKK1, GRB10, NPR1, PRSS27, BTG1, HOXB13, OCA2, CCNDBP1, RPL14, BBS2, KCTD5, MYF5, STEAP1,
LINGO4, MXRA8, VAT1L, GABRA6, AQP7, GOLT1A, SERPINH1, DLK1, KDF1, ADORA3, PAPPA, SH2B2, ATP2C2, C3orf52, SYNE2, TAFA5, GJA5, PPIH, EFEMP1, GABRG1, ISLR, REXO2, ZBP1, ANKRD33, GPN3,
SMOC1, MKI67, PKIA, SLAIN2, PPEF2, ID4, GNG7, STKLD1, CMKLR2, ST7, FERMT3, TRIM31, UBE2V1, POMC, DNASE2, EXOSC3, FUT7, SOX17, TSR2, BRF2, TRIM25, GPR37L1, STARD4, GUCD1, NHERF2,
TMPRSS6, RBM27, GTF2E1, SMG1, IMPG2, ZCCHC12, MFSD2A, CALHM4, F2, CDH23, SNX4, EXOC3L2, CDKN1A, ZFYVE21, LIPM, SLC2A1, ZFYVE26, POLK, OR1L8, NADSYN1, MROH7, ORC5, NSG1, TAF4, SEBOX,
ANKRD10, PIGT, SERPING1, TYW5, ZNF778, FAM162B, METTL21A, CD74, ISL1, NECAB2, CEP63, TLE5, BBS5, DNAJC5G, TSPAN8, FASTKD3, GPR171, OR10Q1, PROP1, CD81, COPG2, ZBTB5, RNF216, REC8, CTNNAL1,
SASS6, RFX1, DPYSL3, DNMT3L, PDIA6, GALNT17, SIX1, CDC7, UAP1L1, OR7A17, RC3H1, RAB7B, FKBP9, SLC2A5, SRPRB, TKTL1, DLX2, PANX3, PHF12, CCKAR, SLC38A10, ARMCX6, RBPMS, MYOZ1, HCN4,
SP1, MAGEB1, PLA2G10, GLB1L3, CDKN2C, S100A16, STC1, MEI4, CABP4, EIF3K, TRIM2, ADAMTS6, PHF2
